Organism: Xenopus laevis
Source: Gene Ontology annotations
Aspect: molecular function
Evidence codes: IEA electronic annotation

Genes annotated directly (1):
- cyp17a1.L (cytochrome P450 family 17 subfamily A member 1 L homeolog): enables, IEA

GO term: steroid 17-alpha-monooxygenase activity
Catalysis of the reaction: a C21-steroid + O2 + reduced [NADPH--hemoprotein reductase] = a 17alpha-hydroxy-C21-steroid + H+ + H2O + oxidized [NADPH--hemoprotein reductase].
Identifier: GO:0004508
Synonyms: steroid 17-alpha-hydroxylase activity; steroid 17-alpha-hydroxylase-C17-20 lyase activity
Parent terms: is a steroid hydroxylase activity; is a oxidoreductase activity, acting on paired donors, with incorporation or reduction of molecular oxygen, reduced flavin or flavoprotein as one donor, and incorporation of one atom of oxygen
